Organism: Homo sapiens
Source: Harmonizome dataset Pathway Commons Protein-Protein Interactions
Set type: interacting protein
Association: protein-protein associations from low-throughput or high-throughput protein-protein interaction data
Measurement: association by data aggregation

Genes (8):
- NRF1 (nuclear respiratory factor 1)
- UBE2E3 (ubiquitin conjugating enzyme E2 E3)
- COPS4 (COP9 signalosome subunit 4)
- PDE4B (phosphodiesterase 4B)
- HSP90AA1 (heat shock protein 90 alpha family class A member 1)
- NUDCD2 (NudC domain containing 2)
- CUL3 (cullin 3)
- HSP90AB1 (heat shock protein 90 alpha family class B member 1)

Gene set: RCBTB2
regulator of chromosome condensation (RCC1) and BTB (POZ) domain containing protein 2. This gene encodes a protein containing two C-terminal BTB/POZ domains that is related to regulator of chromosome condensation (RCC). The encoded protein may act as a guanine nucleotide exchange factor. This gene is observed to be lost or underexpressed in prostate cancers. There is a pseudogene of this gene on chromosome 10. Alternative splicing results in multiple transcript variants. [provided by RefSeq, Nov 2013] (NCBI Entrez Gene Database, 1102)
Link: http://www.ncbi.nlm.nih.gov/gene/1102
